spleen (part 2 of 6)
Mus musculus, Alliance of Genome Resources curated wild-type expression

Identifier: EMAPA:18767
Parent terms: is a hemolymphoid system gland; part of hemolymphoid system; part of immune system
Child terms with annotated genes: spleen capsule (28); spleen pulp (91); spleen smooth muscle (1); spleen trabeculum (24); spleen marginal zone (7); spleen marginal sinus (3); spleen vascular element (6)
Aspect: anatomical structure

Genes expressed here, continued:
- Rrad: (TS28, northern) PMID:16221735
- Inppl1: (TS28, RT-PCR) PMID:10610720
- Adcy6: (TS28, knock-in reporter) PMID:24194600
- Iqgap2: (TS28, northern) PMID:15457341
- Fxn (frataxin): (TS28, RNA in situ) PMID:9241270; (TS28, northern) PMID:9241270
- Hint1: (TS28, northern) PMID:9770345
- Tnfrsf13c: (TS28, northern) PMID:11509692
- Ebag9: (TS28, northern) PMID:11374862; (TS28, western) PMID:11374862
- D11Pas70: (TS28, RT-PCR) PMID:12383505
- Stimate: (TS28, RT-PCR) PMID:27399837
- Sf3b1: (TS28, northern) PMID:11252167
- Cd27: (TS28, RT-PCR)
- Aym1: (TS28, RT-PCR) PMID:15531368
- Rock2: (TS28, RT-PCR) PMID:17606625; (TS28, northern) PMID:8772201
- Rabl6: (TS28, knock-in reporter) PMID:24194600
- Hccs: (TS28, RT-PCR)
- Pes1: (TS28, northern) PMID:11112348
- Tmem106b: (TS28, knock-in reporter) PMID:24194600
- Tprg1: (TS28, RT-PCR) PMID:18256694
- Maff: (TS28, RT-PCR) PMID:10409670
- Fancg: (TS28, western) PMID:11918676
- Tac4: (TS28, RT-PCR) PMID:12383518
- Prdm6: (TS28, northern) PMID:17662997
- Atp6v0a1: (TS28, northern) PMID:10722719; (TS28, northern) PMID:10702241; 1 more
- Adgrf5: (TS28, RT-PCR) PMID:23590306; (TS28, RT-PCR) PMID:22837050
- D030025E07Rik: (TS28, RT-PCR) PMID:34861058
- Coq8b: (TS28, knock-in reporter) PMID:24194600
- Ube2g1: (TS28, knock-in reporter) PMID:24194600
- Stc2: (TS28, RT-PCR) PMID:31202927
- Ddx20: (TS28, northern) PMID:10767334
- Slc26a2: (TS28, RT-PCR)
- Fanca: (TS28, northern) PMID:10936049; (TS28, western) PMID:11918676
- Sart3: (TS28, northern) PMID:10761712; (TS26, northern) PMID:10761712; 2 more
- Mknk1: (TS28, northern) PMID:9155017
- Anapc15: (TS28, knock-in reporter) PMID:24194600
- Pbx1: (TS28, RT-PCR) PMID:11335119
- Prkch: (TS28, RT-PCR)
- Nr0b1 (nuclear receptor subfamily 0, group B, member 1): (TS28, RT-PCR) PMID:8756567
- Ezh2: (TS28, RT-PCR) PMID:11390661; (TS28, RT-PCR) PMID:9584197; 6 more
- Spns2: (TS28, RT-PCR) PMID:31202927
- Bub1b: (TS28, northern) PMID:9889005
- Ptger4: (TS27, northern) PMID:9600059
- Dnajc14: (TS28, knock-in reporter) PMID:24194600
- Ssbp2: (TS28, knock-in reporter) PMID:24194600
- St6galnac3: (TS28, RT-PCR) PMID:10207017; (TS28, RT-PCR) PMID:10381338
- Stac2: (TS28, RT-PCR) PMID:23818578
- Gan: (TS28, western) PMID:21486449
- C1qtnf5 (C1q and tumor necrosis factor related protein 5): (TS28, knock-in reporter) PMID:24194600; (TS28, RT-PCR) PMID:17122142
- Bmp1: (TS24, RNA in situ) PMID:8174772
- Psap: (TS28, RNA in situ) PMID:7992842; (TS28, RT-PCR); 1 more
- Bmp7 (bone morphogenetic protein 7): (TS28, northern) PMID:1460021; (TS28, northern) PMID:1715687
- Ewsr1 (Ewing sarcoma breakpoint region 1): (TS28, western) PMID:11422378
- P2ry13: (TS28, knock-in reporter) PMID:24194600
- Qrich1: (TS28, RT-PCR) PMID:30281152
- Gzmk (granzyme K): (TS28, RT-PCR) PMID:10407175
- Sgpl1: (TS28, knock-in reporter) PMID:24194600
- Ogn: (TS28, knock-in reporter) PMID:24194600
- Mir25 (microRNA 25): (TS28, RT-PCR) PMID:17597072
- Sox4: (TS28, RT-PCR); (TS24, RNA in situ) PMID:18403418
- Prlr: (TS26, RT-PCR) PMID:8766947; (TS27, RT-PCR) PMID:8766947
- Plp1: (TS28, RT-PCR) PMID:9253653
- Mgl2: (TS28, RT-PCR) PMID:12016228
- Efhc1: (TS28, western) PMID:18164683
- Slc19a1: (TS28, western) PMID:27122634
- Mgp (matrix Gla protein): (TS28, RNase protection) PMID:7754814
- Igsf21: (TS28, western) PMID:28864826
- Dnmt3a: (TS28, RT-PCR) PMID:12406579; (TS28, RT-PCR) PMID:15739230; 1 more
- Hbb-b1: (TS28, northern) PMID:20711497; (TS28, RT-PCR) PMID:18800919
- Rrm1: (TS28, knock-in reporter) PMID:24194600
- Rhod: (TS28, RT-PCR)
- Ufd1: (TS28, RT-PCR) PMID:14614146
- Klf3: (TS28, western) PMID:23874215; (TS28, RT-PCR)
- Gas6 (growth arrest specific 6): (TS28, knock-in reporter) PMID:24194600
- Pdlim1: (TS28, RT-PCR) PMID:11596114
- Ero1a: (TS28, RT-PCR) PMID:31202927
- Atr: (TS28, northern) PMID:8843195; (TS28, knock-in reporter) PMID:24194600
- Cebpe: (TS28, RT-PCR) PMID:9593684; (TS28, northern) PMID:9593684
- Tcl1: (TS28, RT-PCR) PMID:9285687
- Cfap126: (TS28, RT-PCR) PMID:22153975
- Npr3: (TS28, knock-in reporter) PMID:24194600
- Cyp2u1: (TS28, RT-PCR) PMID:15752708; (TS28, knock-in reporter) PMID:24194600
- Cd59a (CD59a antigen): (TS28, RT-PCR) PMID:11471050
- Nfix: (TS28, northern) PMID:9056636
- Asb2: (TS28, RT-PCR) PMID:34845242
- Rapgef1 (Rap guanine nucleotide exchange factor (GEF) 1): (TS28, RT-PCR) PMID:39141165; (TS28, knock-in reporter) PMID:24194600
- Cmklr2 (chemerin chemokine-like receptor 2): (TS27, RT-PCR) PMID:24589776; (TS28, RT-PCR) PMID:24589776
- Slc25a25: (TS28, knock-in reporter) PMID:24194600
- Penk: (TS28, knock-in reporter) PMID:24194600; (TS28, RT-PCR)
- Acta1: (TS28, RT-PCR)
- H4c12: (TS27, RT-PCR) PMID:21605641; (TS28, RT-PCR) PMID:21605641
- Magoh: (TS28, RT-PCR) PMID:16009965
- Crhr1: (TS28, RT-PCR) PMID:21050473
- Dnm3os: (TS28, RT-PCR) PMID:20534588
- Il34: (TS28, RT-PCR) PMID:20504948
- Trmt2a: (TS28, RT-PCR) PMID:14614146
- Psmd7: (TS28, northern) PMID:2824282
- Ccdc88c: (TS28, knock-in reporter) PMID:24194600
- Invs: (TS28, northern) PMID:9771707; (TS28, northern) PMID:9744276
- Map3k8: (TS28, knock-in reporter) PMID:24194600
- Foxn3 (forkhead box N3): (TS28, RT-PCR) PMID:20691664
- Gucy2g: (TS28, RT-PCR) PMID:14713286
- Sema6c: (TS28, RT-PCR); (TS28, knock-in reporter)
- Odc1: (TS28, knock-in reporter) PMID:24194600
- Gja1: (TS28, nuclease S1) PMID:2060697
- Igfbp5: (TS28, northern) PMID:7529732
- Cd207: (TS28, immunohistochemistry) PMID:33542915
- Abcb1a: (TS28, RT-PCR)
- Arl6: (TS28, RT-PCR) PMID:20333246
- Rprd1b: (TS28, western) PMID:22264791
- Fam13b: (TS28, knock-in reporter) PMID:24194600
- Mapkapk2 (MAP kinase-activated protein kinase 2): (TS28, RT-PCR); (TS28, knock-in reporter)
- Trib2: (TS28, knock-in reporter) PMID:24194600
- Il4ra: (TS28, RT-PCR) PMID:8626013
- Bloc1s2: (TS27, western) PMID:27719760
- Atp7a (ATPase, copper transporting, alpha polypeptide): (TS28, northern) PMID:8082762
- Vegfb: (TS28, northern) PMID:8637916; (TS28, RT-PCR)
- Rad51: (TS28, northern) PMID:8602360
- Def8: (TS28, northern) PMID:10460589
- Adgrg1: (TS28, western) PMID:18378689
- Eif3e: (TS28, northern) PMID:7853537; (TS28, western) PMID:30087825; 1 more
- Abcd2: (TS28, RT-PCR) PMID:10504404
- Aplnr: (TS28, knock-in reporter) PMID:24194600
- Nol12: (TS28, northern) PMID:16430885
- Tlk1: (TS28, knock-in reporter) PMID:24194600
- Igkc: (TS28, RT-PCR); (TS28, northern) PMID:9032278
- Scamp5: (TS28, knock-in reporter) PMID:24194600
- Dnajc3: (TS28, RT-PCR)
- Gmppa (GDP-mannose pyrophosphorylase A): (TS28, northern) PMID:24035193
- Eif4g2: (TS28, northern) PMID:9027506; (TS28, knock-in reporter) PMID:24194600
- Fblim1: (TS28, northern) PMID:14757752
- Jmjd6: (TS28, RT-PCR) PMID:18564434
- Ankrd26: (TS28, northern) PMID:18162531
- Pappa2: (TS28, RT-PCR) PMID:21586553
- Gad1 (glutamate decarboxylase 1): (TS28, RT-PCR) PMID:25322942; (TS28, RT-PCR)
- Cr1l: (TS28, knock-in reporter) PMID:24194600; (TS28, RT-PCR) PMID:8138038; 2 more
- Xpnpep3: (TS28, knock-in reporter) PMID:24194600
- Mir675: (TS28, RT-PCR) PMID:24532688
- Hadh: (TS28, RT-PCR)
- Plod2: (TS28, western) PMID:16996725; (TS28, immunohistochemistry) PMID:16996725; 2 more
- Lrp1: (TS28, knock-in reporter) PMID:24194600; (TS28, northern) PMID:8013374; 1 more
- Dtl: (TS28, RT-PCR) PMID:17107960; (TS28, RT-PCR) PMID:28818995
- Ube2o: (TS28, knock-in reporter) PMID:24194600
- Myb: (TS28, knock-in reporter) PMID:24194600
- Slc25a1: (TS28, western) PMID:31959914; (TS28, RT-PCR) PMID:14614146
- Prdm10: (TS28, RT-PCR) PMID:20132732
- Dab1 (disabled 1): (TS28, northern) PMID:9009273
- Desi2: (TS28, western) PMID:23567336
- Hspa5: (TS28, northern) PMID:15459690; (TS28, knock-in reporter) PMID:24194600; 1 more
- Dnajc30: (TS28, knock-in reporter) PMID:24194600
- Scg2: (TS28, knock-in reporter) PMID:24194600
- Slc40a1: (TS28, RT-PCR); (TS28, knock-in reporter); 1 more
- Arid3a (AT-rich interaction domain 3A): (TS28, knock-in reporter) PMID:24194600
- Dock6: (TS28, RT-PCR) PMID:21820096
- Brca1: (TS28, RT-PCR); (TS28, northern) PMID:9798686
- Syngr2: (TS28, northern) PMID:9760194
- Fgfr3: (TS28, northern) PMID:8382556
- Dll1: (TS28, northern) PMID:9315665
- Noc2l: (TS28, RT-PCR) PMID:16322561
- Adgrg6: (TS28, RT-PCR) PMID:21124978; (TS28, RT-PCR) PMID:15189448
- Ripk3: (TS28, northern) PMID:10490590; (TS28, western) PMID:25575566; 1 more
- Ptprcap: (TS28, northern) PMID:7957956; (TS28, RNA in situ) PMID:7957956
- Faiml: (TS28, RT-PCR) PMID:34326397
- Dok5: (TS28, RT-PCR) PMID:19800350
- Gbx2: (TS28, RNA in situ) PMID:8601031; (TS28, RT-PCR) PMID:8601031
- Npff: (TS28, RT-PCR) PMID:16515822
- Mlkl: (TS28, western) PMID:31519886
- Dpm3: (TS28, knock-in reporter) PMID:24194600
- Ube3c: (TS28, knock-in reporter) PMID:24194600
- Rp2: (TS28, northern) PMID:9697692
- Ppan: (TS28, RT-PCR) PMID:35554497
- Rhbdl2: (TS28, RT-PCR) PMID:31202927
- Mcl1: (TS28, RT-PCR)
- Zfhx4: (TS28, RT-PCR) PMID:10873665; (TS28, RT-PCR) PMID:23300874
- Stxbp1: (TS28, knock-in reporter) PMID:24194600
- Pdpk1 (3-phosphoinositide dependent protein kinase 1): (TS28, northern) PMID:10075713; (TS28, western) PMID:10075713
- Ntaq1: (TS28, knock-in reporter) PMID:24194600
- Gc: (TS28, knock-in reporter) PMID:24194600
- Fgfr1: (TS28, northern) PMID:8382556; (TS28, RT-PCR)
- Slc29a1: (TS28, northern) PMID:11027664; (TS28, RT-PCR) PMID:11027664
- Rhbdd2: (TS28, northern) PMID:23386608
- Crkl: (TS28, RT-PCR) PMID:14614146; (TS28, western) PMID:7478571
- Ripk1: (TS28, western) PMID:31519886
- Acap2: (TS28, RT-PCR) PMID:27330119
- Lipc: (TS28, RT-PCR) PMID:31202927
- Vldlr: (TS28, RT-PCR) PMID:31202927
- Cts8: (TS28, northern) PMID:10885754
- Slfn1: (TS28, knock-in reporter) PMID:24194600
- Arap1: (TS28, knock-in reporter) PMID:24194600
- Intu: (TS28, western) PMID:20067783
- Arhgef15: (TS28, knock-in reporter) PMID:24194600
- Rap2b: (TS28, knock-in reporter) PMID:24194600
- Esrrb: (TS28, northern) PMID:8652414
- Morf4l1: (TS28, western) PMID:15367658
- Cldn3 (claudin 3): (TS28, RT-PCR) PMID:20844758
- En1: (TS28, RT-PCR)
- B3galt4: (TS28, RT-PCR) PMID:15112104
- Tpsab1: (TS28, RT-PCR) PMID:14583634
- Dgcr8: (TS28, RT-PCR) PMID:14614146; (TS28, northern) PMID:12705904
- Tlx1: (TS26, RNA in situ) PMID:7555717; (TS25, RT-PCR) PMID:8559142; 9 more
- Cdk11b: (TS28, northern) PMID:2069872
- Ctdsp1: (TS28, knock-in reporter) PMID:24194600
- Masp1: (TS28, knock-in reporter) PMID:24194600
- Smyd1 (SET and MYND domain containing 1): (TS28, RT-PCR) PMID:20305823
- Sox8: (TS28, RT-PCR)
- Emilin1: (TS28, RT-PCR) PMID:14996434; (TS28, northern) PMID:12475644
- Gpr142: (TS28, RT-PCR) PMID:16378626
- Foxj1: (TS26, RT-PCR) PMID:28666954; (TS28, RT-PCR) PMID:28666954; 2 more
- Trak1: (TS28, western) PMID:23395375
- Gk: (TS28, northern) PMID:15845384
- Thbs4: (TS28, RT-PCR)
- Trpt1: (TS28, northern) PMID:12051830
- Sytl2: (TS28, RT-PCR) PMID:11243866; (TS28, RT-PCR) PMID:11327731
- Akr1d1: (TS28, knock-in reporter) PMID:24194600
- Mrpl44: (TS28, RT-PCR) PMID:32376682
- Siae: (TS28, northern) PMID:8662838
- Pold2: (TS28, knock-in reporter) PMID:24194600
- Carnmt1: (TS28, RT-PCR) PMID:37612136
- Sdc4: (TS28, knock-in reporter) PMID:24194600
- Npnt: (TS25, northern) PMID:19944102; (TS24, RNA in situ) PMID:11546798
- Wfdc17 (WAP four-disulfide core domain 17): (TS28, RT-PCR) PMID:31202927
- Pla2g15: (TS28, RT-PCR) PMID:15537664
- Piezo1 (piezo-type mechanosensitive ion channel component 1): (TS27, western) PMID:23479567; (TS28, RT-PCR) PMID:24958852
- Gas1: (TS27, northern) PMID:11456441; (TS28, RT-PCR)
- Luc7l: (TS28, northern) PMID:15474286; (TS28, RT-PCR) PMID:15474286
- Reln: (TS28, RNA in situ) PMID:9337136
- Tcf21: (TS26, RNA in situ) PMID:9733105; (TS28, northern) PMID:9545521; 2 more
- Rpl7a: (TS28, western) PMID:19273598
- Prpf4: (TS28, RT-PCR) PMID:21283520; (TS28, western) PMID:21283520
- Bex6: (TS28, knock-in reporter) PMID:24194600
- Jpt1: (TS28, northern) PMID:9271675
- Vcl: (TS28, RT-PCR); (TS28, western) PMID:12133899
- Sphk1: (TS28, northern) PMID:10751414
- Nsmce3: (TS28, northern) PMID:11782285; (TS28, northern) PMID:14593116
- H2-T11-ps (histocompatibility 2, T region locus 11, pseudogene): (TS28, RT-PCR) PMID:18416856
- Acsl5 (acyl-CoA synthetase long-chain family member 5): (TS28, knock-in reporter) PMID:24194600
- Flrt2: (TS28, northern) PMID:16872596
- Katna1: (TS28, RT-PCR) PMID:30448058
- Brk1: (TS28, northern) PMID:20861187
- Kpna1: (TS28, western) PMID:21479251; (TS28, RT-PCR); 1 more
- Fat3: (TS28, RT-PCR) PMID:31202927
- Supt6: (TS28, northern) PMID:8786132
- Grap2: (TS28, RT-PCR) PMID:9857184; (TS28, western) PMID:9857184
- Rufy3: (TS28, knock-in reporter) PMID:24194600
- Ppp2r5d: (TS28, northern) PMID:15095873
- Slc22a28: (TS28, RT-PCR) PMID:19417012
- Acsm2: (TS28, knock-in reporter) PMID:24194600
- Tfpi (tissue factor pathway inhibitor): (TS28, northern) PMID:9974373
- Col6a2: (TS28, knock-in reporter) PMID:24194600
- Dlg5: (TS28, knock-in reporter) PMID:24194600
- Epha4: (TS28, northern) PMID:1281307
- Apof: (TS28, knock-in reporter) PMID:24194600
- Tfb2m: (TS28, RT-PCR)
- Gdf15: (TS28, RT-PCR) PMID:10524241
- Dph1: (TS28, northern) PMID:11527402
- Syne1: (TS28, RT-PCR) PMID:22826121
- Phkg2 (phosphorylase kinase, gamma 2 (testis)): (TS28, knock-in reporter) PMID:24194600
- Phlda3: (TS28, RT-PCR) PMID:10594239; (TS28, northern) PMID:10594239
- Retnla: (TS28, northern) PMID:11209052
- Gfod2: (TS28, RT-PCR) PMID:15537664
- Gramd1c: (TS28, knock-in reporter) PMID:24194600
- Fbxo5: (TS28, RT-PCR) PMID:16456547
- Pccb: (TS28, knock-in reporter) PMID:24194600
- B3galt2: (TS28, RT-PCR)
- Ube4b: (TS28, western) PMID:22174917
- Psg16: (TS28, RT-PCR) PMID:8618851
- Camk2b: (TS28, RT-PCR)
- Mitf: (TS28, RT-PCR)
- Ssh1 (slingshot protein phosphatase 1): (TS28, northern) PMID:14531860
- Plcg2: (TS27, knock-in reporter) PMID:19056831; (TS27, immunohistochemistry) PMID:19056831
- Lrrk2: (TS28, RT-PCR) PMID:23675505
- Kras: (TS28, RT-PCR); (TS28, RT-PCR) PMID:28117393; 2 more
- Xiap: (TS28, RT-PCR)
- Raet1b: (TS28, RT-PCR) PMID:10894171
- Syt15: (TS28, RT-PCR) PMID:12788067
- Itga10: (TS28, RT-PCR) PMID:11731273
- Rcan3: (TS28, RT-PCR) PMID:25783055; (TS28, northern) PMID:11080588
- B3gnt3: (TS28, RT-PCR)
- Zfp27: (TS28, northern) PMID:3143103
- Ccr1l1: (TS28, RT-PCR)
- Sema3c: (TS28, RT-PCR) PMID:25839327
- Spin1: (TS28, knock-in reporter) PMID:24194600
- Flt3l: (TS28, northern) PMID:8145851; (TS28, northern) PMID:8765501
- Prdm4: (TS28, northern) PMID:23918801
- Set: (TS28, northern) PMID:1630450
- Ndufb8: (TS28, western) PMID:26004228
- Wrn: (TS28, RT-PCR) PMID:9789047
- Tmem26: (TS28, RT-PCR) PMID:21980401
- Fcer2a (Fc receptor, IgE, low affinity II, alpha polypeptide): (TS28, immunohistochemistry) PMID:33542915
- Gli1: (TS28, RT-PCR) PMID:19020777
- Ceacam1: (TS28, RNase protection) PMID:7628460; (TS28, RT-PCR) PMID:11284729
- Spint2: (TS28, RT-PCR) PMID:20152175
- Hspa4l: (TS28, RT-PCR) PMID:17431699; (TS28, RT-PCR)
- Tpcn1: (TS28, northern) PMID:19557428; (TS28, RT-PCR) PMID:19557428; 1 more
- Sem1: (TS28, RT-PCR)
- Ndufv1: (TS28, knock-in reporter) PMID:24194600
- Hmces: (TS28, RT-PCR) PMID:29020633
- Chac1: (TS28, northern) PMID:22445366
- Ddx3y: (TS28, RT-PCR) PMID:16728723
- Nf2: (TS28, RT-PCR) PMID:7981675
- Fzd5: (TS28, knock-in reporter) PMID:24194600; (TS28, RT-PCR) PMID:18800919
- Raf1: (TS28, northern) PMID:1690378; (TS28, RT-PCR) PMID:12133899; 1 more
- Tbc1d15: (TS28, northern) PMID:10714688
- Rps29: (TS28, RT-PCR)
- Smarcc1: (TS28, western) PMID:9843504
- Spon1: (TS28, RT-PCR) PMID:31202927
- Fads1: (TS28, knock-in reporter) PMID:24194600
- Duoxa2: (TS28, RT-PCR) PMID:20233719
- Syce1l: (TS28, knock-in reporter) PMID:24194600
- Dmap1: (TS28, knock-in reporter) PMID:24194600
- Cdh1: (TS25, RT-PCR) PMID:19956686
- Npc1: (TS28, northern) PMID:9211850
- Cdh2: (TS28, western) PMID:31704914; (TS28, RT-PCR) PMID:31704914
- Ptpmt1: (TS28, RT-PCR) PMID:15247229; (TS28, RT-PCR) PMID:21986498
- Inpp5b: (TS28, northern) PMID:9593760
- Foxs1: (TS28, RNase protection) PMID:7689224; (TS24, RT-PCR) PMID:18288644
- Sfmbt2: (TS28, RT-PCR) PMID:17302988
- Rad51c: (TS28, northern) PMID:11410366
- Slco5a1 (solute carrier organic anion transporter family, member 5A1): (TS28, RT-PCR) PMID:19043588
- Cer1: (TS28, RT-PCR)
- Dcn (decorin): (TS28, northern) PMID:11152695; (TS28, northern) PMID:7961765
- Sema3a: (TS28, RT-PCR) PMID:25839327
- Inpp5a (inositol polyphosphate-5-phosphatase A): (TS28, RT-PCR) PMID:26051944
- Tgfb1: (TS28, RT-PCR) PMID:8138038; (TS28, northern) PMID:2375595; 2 more
- Vcam1: (TS26, immunohistochemistry) PMID:16836587; (TS27, immunohistochemistry) PMID:17628549; 3 more
- Cln5: (TS28, northern) PMID:15207259
- Tango2: (TS28, RT-PCR) PMID:14614146
- Rbpms2: (TS28, RT-PCR) PMID:17431699; (TS28, RT-PCR) PMID:40602408
- Calr: (TS26, western) PMID:20015956; (TS28, western) PMID:20015956
- Mat2b (methionine adenosyltransferase 2 non-catalytic beta subunit methionine): (TS28, RT-PCR) PMID:30265288
- Cyp2e1: (TS28, RT-PCR) PMID:15752708
- Usp38: (TS28, knock-in reporter) PMID:24194600
- Insl5: (TS28, RT-PCR) PMID:27069866
- Bcl2l10 (Bcl2-like 10): (TS27, RT-PCR) PMID:9829980; (TS28, northern) PMID:9878060
- Cbln3: (TS28, knock-in reporter) PMID:24194600
- Dnaaf1: (TS28, RT-PCR) PMID:31107948
- Tm9sf3: (TS28, western) PMID:38719197
- Atp1b3: (TS28, northern) PMID:9003452
- Gabrq: (TS28, RT-PCR)
- Rab27b: (TS28, knock-in reporter) PMID:24194600
- Katnal1: (TS28, RT-PCR) PMID:30448058; (TS28, RT-PCR) PMID:22654668
- Gabbr1: (TS28, RT-PCR); (TS28, knock-in reporter)
- Ptp4a3 (protein tyrosine phosphatase 4a3): (TS28, western) PMID:23555575
- Myl6: (TS28, RT-PCR)
- Slc12a4: (TS28, RT-PCR) PMID:15537664
- Mir219a-2: (TS28, RT-PCR) PMID:17597072
- Rtn4r: (TS28, RT-PCR) PMID:14614146
- Atoh8: (TS28, northern) PMID:16937370
- Cldn13: (TS28, RT-PCR) PMID:20844758; (TS28, knock-in reporter) PMID:24194600; 1 more
- Lamc2: (TS28, RT-PCR) PMID:10805082
- Prmt3 (protein arginine N-methyltransferase 3): (TS28, RT-PCR) PMID:19362146
- Cox17: (TS28, northern) PMID:12370308
- Pim2: (TS28, northern) PMID:15199164; (TS28, northern) PMID:9294606; 1 more
- Dll4: (TS28, RNA in situ) PMID:10837024; (TS28, northern) PMID:10837024
- Dcun1d1: (TS28, northern) PMID:10777668
- Amhr2: (TS28, RT-PCR) PMID:31202927
- Gpr19: (TS28, RT-PCR)
- Il24: (TS28, knock-in reporter) PMID:24194600
- Ptch2 (patched 2): (TS28, RT-PCR)
- Appl1: (TS28, western) PMID:20665729
- Tppp3: (TS28, RT-PCR) PMID:15537664
- Mrps18c: (TS28, RT-PCR) PMID:32376682; (TS28, knock-in reporter) PMID:24194600
- 2010110K18Rik: (TS28, RT-PCR) PMID:34861058
- Sdf4: (TS28, RT-PCR)
- Ache: (TS28, RT-PCR)
- Myadm: (TS28, northern) PMID:10733104
- Bdkrb1: (TS28, RT-PCR)
- Cacnb2: (TS28, knock-in reporter) PMID:24194600; (TS28, RT-PCR) PMID:23055939
- Sytl3 (synaptotagmin-like 3): (TS28, RT-PCR) PMID:11243866; (TS28, RT-PCR) PMID:11327731
- Ube2l3: (TS28, northern) PMID:8901595
- Esyt1 (extended synaptotagmin-like protein 1): (TS28, RT-PCR) PMID:25486202; (TS28, RT-PCR) PMID:27399837; 1 more
- Plod1: (TS28, RT-PCR) PMID:11157981
- Prpf3: (TS28, RT-PCR) PMID:21283520; (TS28, western) PMID:21283520
- Tor1b: (TS26, western) PMID:20015956; (TS28, western) PMID:20015956
- Trp63: (TS28, RT-PCR) PMID:9774969; (TS28, RT-PCR) PMID:18256694
- Prodh: (TS28, RT-PCR) PMID:14614146
- Hif1a (hypoxia inducible factor 1, alpha subunit): (TS28, RNase protection) PMID:9558407; (TS28, RNase protection) PMID:9368100; 2 more
- Tmt1b: (TS28, knock-in reporter) PMID:24194600
- Spi1: (TS28, RT-PCR) PMID:18800919; (TS28, western) PMID:9133423; 1 more
- Adck5: (TS28, knock-in reporter) PMID:24194600
- Zdbf2: (TS27, RT-PCR) PMID:24589776; (TS28, RT-PCR) PMID:24589776
- Rbl1 (RB transcriptional corepressor like 1): (TS26, northern) PMID:7490090; (TS28, northern) PMID:7490090; 1 more
- Bmp8a: (TS28, RT-PCR)
- Tgfb2: (TS28, northern) PMID:2797004; (TS28, northern) PMID:2375595
- Trim10: (TS28, northern) PMID:10207104
- Gtsf1l: (TS28, RT-PCR) PMID:17919994
- Icosl: (TS28, northern) PMID:10657606; (TS28, northern) PMID:11390480
- Vwc2l: (TS28, RT-PCR) PMID:19852960
- Lif: (TS27, RT-PCR) PMID:8138038; (TS27, RNase protection) PMID:7689430; 2 more
- Tob2: (TS28, northern) PMID:10940559
- Nfya: (TS28, western) PMID:8157699
- Dsc2: (TS28, RT-PCR)
- Cd99 (CD99 antigen): (TS28, northern) PMID:15978751
- Rbl2: (TS28, northern) PMID:9019172; (TS28, knock-in reporter) PMID:24194600
- Sema6d: (TS28, northern) PMID:14715272; (TS28, RT-PCR) PMID:14715272
- Fbxw7as1: (TS28, northern) PMID:16293765
- Sgsm2: (TS28, northern) PMID:17509819
- Nle1: (TS28, RT-PCR) PMID:12383505; (TS28, northern) PMID:16611995
- Zrsr2: (TS28, RT-PCR)
- Gstt2: (TS28, RT-PCR)
- Gpx1: (TS28, RT-PCR) PMID:32152094; (TS28, knock-in reporter) PMID:24194600; 2 more
- Wdr5: (TS28, northern) PMID:11551928
- Ncoa1: (TS28, knock-in reporter) PMID:24194600
- Tjp1: (TS28, RT-PCR)
- H4c3: (TS27, RT-PCR) PMID:21605641; (TS28, RT-PCR) PMID:21605641
- Elmo1: (TS28, RT-PCR) PMID:31521773
- Kif1b: (TS28, RT-PCR) PMID:23055939; (TS28, knock-in reporter) PMID:24194600
- Vdac1: (TS28, western) PMID:19646951
- Mybl1: (TS28, northern) PMID:7813437
- Jund: (TS28, RT-PCR)
- Wdr12: (TS28, northern) PMID:11827460; (TS28, knock-in reporter) PMID:24194600
- Ppp1r3g: (TS28, RT-PCR) PMID:31202927
- Prkcq: (TS28, knock-in reporter) PMID:24194600; (TS28, RT-PCR)
- Pafah1b3: (TS28, RT-PCR)
- Gtf2ird1: (TS28, western) PMID:10861001; (TS28, RT-PCR) PMID:19111598; 1 more
- Nfil3: (TS28, knock-in reporter) PMID:24194600; (TS28, RT-PCR) PMID:19995955
- D11Pas42: (TS28, RT-PCR) PMID:12383505
- Ly6g6c: (TS28, RT-PCR) PMID:12079290
- Clip1: (TS28, RT-PCR) PMID:12950100
- Sf3b4: (TS28, northern) PMID:9097020
- Pecam1: (TS28, immunohistochemistry) PMID:17628549; (TS28, immunohistochemistry) PMID:17360568; 4 more
- Cemip2 (cell migration inducing hyaluronidase 2): (TS28, northern) PMID:10767548
- Pogz: (TS28, western) PMID:29898395
- D11Pas21: (TS28, RT-PCR) PMID:12383505
- Rara: (TS28, RT-PCR); (TS28, northern) PMID:2544807
- Gpat4: (TS28, northern) PMID:16449762
- Nf1: (TS28, western) PMID:7568895; (TS28, RT-PCR) PMID:28934393; 2 more
- Ext1: (TS28, northern) PMID:9703997
- Rmp64: (TS28, knock-in reporter) PMID:24194600
- Kcnip3: (TS28, RT-PCR) PMID:16112838
- Dhx15 (DEAH-box helicase 15): (TS28, RT-PCR) PMID:34654883
- Hoxa3: (TS28, RT-PCR)
- Slc9a6: (TS28, RT-PCR); (TS28, knock-in reporter)
- Wdpcp: (TS28, RT-PCR) PMID:34225660
- Hoxa9: (TS28, RT-PCR) PMID:15161102; (TS28, northern) PMID:2891029
- Cd40: (TS28, RT-PCR)
- Fermt3: (TS28, RT-PCR) PMID:16876785; (TS28, northern) PMID:16876785; 1 more
- Nbr1: (TS28, knock-in reporter) PMID:24194600
- Gdf11: (TS28, RT-PCR) PMID:31819086
- Gskip: (TS28, RT-PCR) PMID:26582204; (TS28, western) PMID:26582204
- Fbxo11: (TS25, immunohistochemistry) PMID:17035249; (TS28, knock-in reporter) PMID:24194600
- Cbfa2t3 (CBFA2/RUNX1 translocation partner 3): (TS28, northern) PMID:10022820
- Rcan1 (regulator of calcineurin 1): (TS28, northern) PMID:11231093; (TS28, RT-PCR) PMID:25783055; 2 more
- Neurl1b: (TS28, northern) PMID:17003037
- Uchl3: (TS28, northern) PMID:11829485; (TS28, northern) PMID:10713173
- Adam21: (TS28, RT-PCR)
- Gpr65: (TS28, RT-PCR)
- Dag1: (TS28, RT-PCR); (TS28, northern) PMID:9175728
- Ube2m: (TS28, knock-in reporter) PMID:24194600
- Ifitm6: (TS28, RT-PCR) PMID:18505827
- Pcgf2: (TS28, knock-in reporter) PMID:24194600
- Brca2: (TS28, RT-PCR)
- Palld: (TS28, RT-PCR) PMID:18924229
- Wdhd1: (TS28, RT-PCR) PMID:33716172
- Lamtor1 (late endosomal/lysosomal adaptor, MAPK and MTOR activator 1): (TS28, northern) PMID:19177150; (TS28, knock-in reporter) PMID:24194600
- Hgs: (TS28, RT-PCR) PMID:26115514; (TS28, northern) PMID:7565774; 1 more
- Slc7a14: (TS28, RT-PCR) PMID:24670872
- Dact3: (TS28, northern) PMID:16881060
- Vwa8: (TS28, RT-PCR) PMID:29660410
- Drg1: (TS28, northern) PMID:1280421; (TS28, western) PMID:1280421
- Cd276: (TS28, RT-PCR) PMID:12906861
- Tdp2: (TS28, northern) PMID:10764746
- Gmfb: (TS28, northern) PMID:11435704
- Ppp2r3a (protein phosphatase 2, regulatory subunit B'', alpha): (TS28, northern) PMID:18715506
- Sla: (TS28, northern) PMID:7543898
- Astn2: (TS28, western) PMID:20573900
- Spire1: (TS28, northern) PMID:15053972; (TS28, northern) PMID:20723621
- Mtcp1: (TS28, RT-PCR) PMID:9285687; (TS28, RT-PCR)
- Tmsb15b1: (TS28, RT-PCR) PMID:19233202
- Mbtps2: (TS28, RT-PCR) PMID:19638226; (TS24, RT-PCR) PMID:19638226
- Anpep: (TS28, immunohistochemistry) PMID:17360568
- Myh9: (TS28, western) PMID:14594953
- Lrrc8a: (TS28, knock-in reporter) PMID:24194600
- Pcnt: (TS28, northern) PMID:17084386; (TS28, RT-PCR) PMID:8124707
- Dmp1: (TS28, knock-in reporter) PMID:24194600
- Gdf10: (TS28, knock-in reporter) PMID:24194600
- Mrpl22: (TS28, knock-in reporter) PMID:24194600; (TS28, RT-PCR) PMID:32376682
- Cdc34: (TS28, knock-in reporter) PMID:24194600
- Dux: (TS28, RT-PCR) PMID:17668377
- Pofut2: (TS28, RT-PCR) PMID:20637190
- E2f6: (TS28, RT-PCR) PMID:14614146; (TS28, northern) PMID:11594747; 1 more
- Pcyt2: (TS28, RT-PCR) PMID:24703999
- Tnc: (TS28, western) PMID:7687262; (TS28, immunohistochemistry) PMID:7687262
- Bcl2a1a (B cell leukemia/lymphoma 2 related protein A1a): (TS26, RT-PCR) PMID:8952545; (TS28, RT-PCR) PMID:31202927; 3 more
- Cd19: (TS28, immunohistochemistry) PMID:11384981
- Cd2bp2: (TS28, western) PMID:26082520; (TS28, RT-PCR) PMID:26082520
- Lipg: (TS28, RT-PCR) PMID:15576837; (TS28, northern) PMID:10318835
- Fzd8 (frizzled class receptor 8): (TS28, RT-PCR); (TS28, knock-in reporter)
- Arf1: (TS28, knock-in reporter) PMID:24194600
- Celf2: (TS28, western) PMID:11158314
- Nme4: (TS28, RT-PCR) PMID:24587121; (TS28, western) PMID:24587121
- Mtmr1: (TS28, RT-PCR)
- Ppp1r9a: (TS28, northern) PMID:12840045
- Elavl2: (TS28, northern) PMID:9763509
- Ndst1 (N-deacetylase/N-sulfotransferase (heparan glucosaminyl) 1): (TS28, RT-PCR) PMID:11087757
- H3c2: (TS28, RT-PCR) PMID:26159997
- Avpr1a: (TS28, RT-PCR)
- Ckmt1: (TS28, RT-PCR) PMID:24587121
- Ikzf1: (TS27, RT-PCR) PMID:7969165
- Il2rg (interleukin 2 receptor, gamma chain): (TS28, RT-PCR); (TS28, RT-PCR) PMID:8626013
- Nr1d2: (TS28, northern) PMID:7838156
- Apbb1: (TS28, northern) PMID:8894693
- Tmco6 (transmembrane and coiled-coil domains 6): (TS28, knock-in reporter) PMID:24194600
- Lrp10 (low-density lipoprotein receptor-related protein 10): (TS28, northern) PMID:11123907
- Sstr1: (TS28, RT-PCR)
- Sox12: (TS24, RNA in situ) PMID:18403418
- Unc45b: (TS28, RT-PCR) PMID:12383505
- Cdc25c: (TS28, northern) PMID:7601309; (TS28, RT-PCR) PMID:36675024
- Evi5: (TS28, northern) PMID:9070650
- Malat1: (TS28, RT-PCR) PMID:28819115; (TS28, northern) PMID:17270048
- Dpy19l4: (TS28, northern) PMID:11297529
- Cdr1os: (TS28, RT-PCR) PMID:29887379
- Rbm47: (TS28, western) PMID:24916387
- Osbpl9: (TS28, RT-PCR) PMID:12215260
- Pcdha: (TS25, RT-PCR) PMID:19956686
- Gpr35: (TS28, RT-PCR) PMID:31202927
- Cdkn2c: (TS28, northern) PMID:10498883; (TS28, northern) PMID:9244355; 1 more
- Mafb: (TS28, RT-PCR) PMID:19164599; (TS28, RT-PCR) PMID:18800919; 1 more
- Snca: (TS28, northern) PMID:9601701
- Kcna1: (TS28, knock-in reporter) PMID:24194600
- Siah2: (TS28, northern) PMID:8404535
- H2-Q5: (TS28, RT-PCR) PMID:18416856
- Pkib: (TS28, RT-PCR)
- Oaz1: (TS28, RT-PCR)
- Psmf1: (TS28, knock-in reporter) PMID:24194600
- Hsd3b5: (TS28, RT-PCR) PMID:8647315
- Mir126a: (TS28, northern) PMID:18694565; (TS28, RT-PCR) PMID:24562769
- Frem1: (TS28, RT-PCR) PMID:17462874
- Fus: (TS28, knock-in reporter) PMID:24194600; (TS28, western) PMID:11422378
- Afg1l: (TS28, RT-PCR) PMID:12079282
- Eif1a (eukaryotic translation initiation factor 1A): (TS28, northern) PMID:9753744
- Flcn: (TS28, RT-PCR) PMID:19850877
- Gfi1: (TS28, RT-PCR) PMID:24013501
- Mcm7: (TS28, RT-PCR)
- Flot2: (TS28, RT-PCR)
- Clic4: (TS28, RT-PCR) PMID:24886590
- Ms4a3: (TS28, immunohistochemistry) PMID:15704002; (TS24, immunohistochemistry) PMID:15704002; 2 more
- Bcar1: (TS28, RT-PCR); (TS28, RT-PCR) PMID:16687575
- Fosl2: (TS28, RT-PCR) PMID:7700631
- Slc36a2: (TS28, RT-PCR) PMID:31202927
- Pml: (TS28, northern) PMID:8563172; (TS28, RT-PCR)
- Il6st: (TS28, knock-in reporter) PMID:24194600
- Ncf2: (TS26, RT-PCR) PMID:10447107; (TS24, RT-PCR) PMID:10447107
- Flt3 (FMS-like tyrosine kinase 3): (TS28, northern) PMID:1648448
- Serpine2: (TS28, northern) PMID:8306878; (TS28, western) PMID:8306878
- Clca3a2: (TS28, RT-PCR) PMID:11483609
- Stat1: (TS28, RT-PCR)
- Ube2h: (TS28, RT-PCR)
- Tspan18: (TS28, knock-in reporter) PMID:24194600
- Il1a (interleukin 1 alpha): (TS28, knock-in reporter) PMID:24194600; (TS27, RT-PCR) PMID:8138038; 2 more
- Gal (galanin and GMAP prepropeptide): (TS28, RT-PCR); (TS28, knock-in reporter) PMID:24194600
- Dgcr2: (TS28, RT-PCR); (TS28, RT-PCR) PMID:14614146
- Casd1: (TS28, RT-PCR) PMID:12840045
- Gps1 (G protein pathway suppressor 1): (TS28, western) PMID:15183309
- Pola2: (TS28, knock-in reporter) PMID:24194600
- Chst4: (TS28, northern) PMID:10435581
- Rev3l: (TS28, knock-in reporter) PMID:24194600
- Sac3d1: (TS28, northern) PMID:18838617
- Mmp7: (TS28, RT-PCR)
- Mageb4: (TS28, RT-PCR) PMID:37451217
- Cdc73 (cell division cycle 73, Paf1/RNA polymerase II complex component): (TS28, western) PMID:18212049; (TS28, RT-PCR) PMID:18212049
- Gfpt1 (glutamine fructose-6-phosphate transaminase 1): (TS28, knock-in reporter) PMID:24194600
- Esyt3: (TS28, RT-PCR) PMID:27399837
- Gmfg: (TS28, northern) PMID:16873721
